Transcription factor: ZBTB16 (zinc finger and BTB domain containing 16)
Species: Homo sapiens
Database: ChEA3 tissue library, urinary
Content: genes co-expressed with the factor in samples of this tissue

Co-expressed genes (300):
KLF9, RP3-354N19.3, RP3-340B19.5, VSTM2A, TSPAN7, SKOR2, SOX5, TNS1, LRRC3B, ITPR1, GPR17, IGHV7-81, IRAG1, PI16, PDZRN3, RP11-231C18.3, FNDC9, ADPRHL1, PSAT1P2, CRISPLD2, CPEB3, PLPPR4, RNF112, SMARCA2, HMGB3P18,
HLA-F, CPEB4, KCNK10, THRA, HSPD1P7, GRAMD1B, TAC4, CTD-2293H3.3, PPIL1P1, RP11-342F17.1, HLA-V, RP11-1O7.1, ZSWIM8, RP11-12A20.7, SMIM21, KCNJ5, GSN, ZHX3, SEMA4A, RPL17P46, GS1-388B5.1, GOLGA2P11, FAM107A, RP1-130L23.1, SEPTIN4,
IPO7P2, OR7E162P, SNED1, DUSP1, AL138479.3, KASH5, RCVRN, CCDC13, CACNG3, ASTL, MYO18A, HSP90AB6P, C11orf96, CHRNA2, TREML2, CD300E, LST1, GGT3P, FAM120C, RP11-574M7.2, RP5-1068B5.1, ADCY9, OR7E59P, HMGB3P1, CTB-1I21.2,
BORCS8, KRT8P51, DIP2C, DEFB124, STAT5A, ACADL, SRRM4, KRT73, HLF, AC012066.1, GLUD2, RP11-411B10.5, NDUFB5P1, RP3-403A15.1, RP11-334L9.1, CYCSP23, NUPR1, AC006028.11, BRWD1P2, GPR21, NCOR1P1, RIOK3P1, NTRK1, ADRA2B, KRT26,
RPL23AP66, RP11-157L3.11, CYP4A26P, NF1P3, FOLH1, RP11-814E24.1, HSP90B2P, DMRTC1, CD180, KRT18P20, AGGF1P8, RP11-759L5.2, TLN2, RP11-482L11.1, SYNE1, MYL6P2, RP11-641A6.5, PLA2G7, PAX4, KIF16B, PABPC1L2A, RBMS2P1, PFN1P10, COPS5P1, ZSWIM5P3,
RP1-164F3.8, RP3-393P12.1, DMRTC1B, RGL1, KRT8P46, CLRN1, CTD-2269E23.2, RP11-76H14.5, RP11-341D18.6, EIF5P1, PSAPL1, HNRNPA1P64, RP11-274B18.3, C10orf53, RPL23AP35, RP11-471J7.1, RP11-1217F2.1, CCN5, RP11-395B20.2, NECAP1P1, GOLM2P1, RP11-746M1.8, RP11-585F1.8, SSX2B, RP11-1109M24.13,
KCNA4, RP11-666O2.5, DRC5, YWHAEP5, RP11-386M24.4, ELMO1, SUPT20HL2, KLHL32, EZH1, GLDCP1, BIRC8, RP5-934G17.6, AC073109.2, SSX13P, RP4-673D20.6, FAM180B, RBMXP4, RP11-492I2.1, KRT8P24, KRT89P, AC005077.7, HNRNPA3P16, IRAK1BP1, CLUHP6, MTND5P10,
TARDBPP1, GPX6, NFIX, HSP90AA6P, UBBP1, PPP2R2DP1, RP11-32B5.1, PMP2, FAM216B, SSX2, EEF1DP5, AC138517.6, HMGN2P40, HIPK1, AL596220.1, DMRTC2, SNRPCP8, BRAFP1, CYCSP42, TTBK1, PTMAP2, THAP12P9, CDC37L1, CYCSP51, HNRNPA3P1,
CACNG2, FCN1, SEPTIN7P8, PTBP1P, HNRNPH1P3, KMT5AP1, RP11-192C21.3, CTD-2102P23.1, DYNLL1P3, DHX9P1, CTD-2620I22.2, CTD-2122P11.1, RPH3A, RP4-791C19.1, RANP3, RP11-342M1.7, ARL2BPP2, CTB-95D12.1, RP5-1166A24.1, PTMAP8, BTBD10P1, ABCF2P1, VWA8P1, RP6-218J18.2, CYCSP29,
RP11-23F23.3, PPP1R2P6, DNAJA1P5, RP13-347D8.1, TUBB4BP7, RP11-57K17.1, RP11-92C4.4, SDAD1P2, RP11-6F2.3, SSX5, RP11-452D2.2, RP11-680L20.1, SDC4P, RP11-807E13.3, RP11-161H23.10, AC099535.4, OLA1P1, ST13P18, ANP32BP3, CTC-471J1.10, RPL37AP8, MTRNR2L13, NPM1P6, HMGCL, HSP90AB7P,
CYP4F9P, ANK3, HMGA1P6, CTA-714B7.4, ZFYVE9P1, MTHFD2P3, AC005795.1, CHCHD3P3, ALDOAP2, POTEJ, RP11-37J13.1, FAM27E2, RPSAP28, ARL6IP1P1, EEF1B2P6, RORA, POGLUT2P1, WASF4P, CYCSP38, RP11-39C10.1, GAPDHP51, EEF1B2P2, RP11-407P2.1, HNRNPA3P15, NUCKS1P1,
CTD-2200P10.1, SLC25A5P8, RP11-249C24.12, RP11-30M20.1, MIA2, AC002056.3, COL6A5, RHOT1P3, RPL23AP57, AC013470.6, CDV3P1, PABPC1P10, THAP12P2, RP13-75G22.1, SLC4A4, RP11-123M21.2, H3-5, AC069368.3, RP11-524L6.2, HNRNPA1P18, AC004899.3, NUTF2P6, UBBP3, AC079305.5, UBBP4
